Gene list: Abnormal results of function study of pulmonary system
Species: Homo sapiens
Database: Enrichr library PheWeb 2019
Set type: genes mapped to variants associated with a trait
Resource: http://pheweb.sph.umich.edu/

Genes (16):
- EDDM3A (epididymal protein 3A)
- BRINP3 (BMP/retinoic acid inducible neural specific 3)
- INSIG2 (insulin induced gene 2)
- ANKRD11 (ankyrin repeat domain 11)
- VPS9D1 (VPS9 domain containing 1)
- FGF1 (fibroblast growth factor 1)
- CPLX4 (complexin 4)
- ST8SIA1 (ST8 alpha-N-acetyl-neuraminide alpha-2,8-sialyltransferase 1)
- FANCA (FA complementation group A)
- SPG7 (SPG7 matrix AAA peptidase subunit, paraplegin)
- SPIRE2 (spire type actin nucleation factor 2)
- CCDC93 (CCC complex scaffolding subunit CCDC93)
- ZKSCAN2 (zinc finger with KRAB and SCAN domains 2)
- CPNE7 (copine 7)
- C18orf63 (chromosome 18 open reading frame 63)
- RP11-321F6.1
